Organism: Homo sapiens
Source: TransmiR v3, ChIP-seq

Level 1: binding at a predicted promoter (2):
- hsa-mir-8089
- hsa-mir-12136

Transcription factor: ZNF195 (zinc finger protein 195)
